regulation of protein localization to nucleolus
Macaca mulatta, Gene Ontology annotations

Any process that modulates the frequency, rate or extent of protein localization to nucleolus.

Identifier: GO:1904749
Synonyms: regulation of protein localisation in nucleolus; regulation of protein localisation to nucleolus; regulation of protein localization in nucleolus
Parent terms: is a regulation of protein localization to nucleus
Regulates: regulates protein localization to nucleolus
Child terms with annotated genes: negative regulation of protein localization to nucleolus (1); positive regulation of protein localization to nucleolus (4)
Aspect: biological process
Evidence codes: IEA electronic annotation

Genes annotated directly (2):
- GLUL (glutamate-ammonia ligase): involved in, IEA
- NVL (nuclear VCP like): involved in, IEA

Further genes annotated to more specific terms (5):
- TERT (telomerase reverse transcriptase)
- MCRS1 (microspherule protein 1)
- NMD3 (NMD3 ribosome export adaptor)
- SOX7 (SRY-box transcription factor 7)
- POLR1A (RNA polymerase I subunit A)
